# Coffin-Siris syndrome

Organism: Homo sapiens
Source: Alliance of Genome Resources disease annotations
Evidence codes: IAGP association of genotype and phenotype; IEA electronic annotation

An autosomal dominant intellectual developmental disorder that is characterized by mental retardation associated with coarse facial features, hypertrichosis, sparse scalp hair, and hypoplastic or absent fifth fingernails or toenails.

Associated genes (10):
- ARID1A (AT-rich interaction domain 1A): implicated via orthology, IEA based on Arid1a (Mmu)
- ARID1B (AT-rich interaction domain 1B): implicated, IAGP PMID:24674232
- BICRA (BRD4 interacting chromatin remodeling complex associated protein): implicated via orthology, IEA based on Bicra (Dme)
- PHF10 (PHD finger protein 10): implicated via orthology, IEA based on e(y)3 (Dme)
- SMARCC1 (SWI/SNF related BAF chromatin remodeling complex subunit C1): implicated via orthology, IEA based on mor (Dme)
- SMARCC2 (SWI/SNF related BAF chromatin remodeling complex subunit C2): implicated via orthology, IEA based on mor (Dme)
- SMARCD1 (SWI/SNF related BAF chromatin remodeling complex subunit D1): implicated via orthology, IEA based on Bap60 (Dme)
- SMARCD2 (SWI/SNF related BAF chromatin remodeling complex subunit D2): implicated via orthology, IEA based on Bap60 (Dme)
- SMARCD3 (SWI/SNF related BAF chromatin remodeling complex subunit D3): implicated via orthology, IEA based on Bap60 (Dme)
- SOX11 (SRY-box transcription factor 11): implicated via orthology, IEA based on sox11a (Dre)

Further genes annotated to more specific terms (6):
- ARID2 (AT-rich interaction domain 2)
- DPF2 (double PHD fingers 2)
- SMARCA4 (SWI/SNF related BAF chromatin remodeling complex subunit ATPase 4)
- SMARCB1 (SWI/SNF related BAF chromatin remodeling complex subunit B1)
- SMARCE1 (SWI/SNF related BAF chromatin remodeling complex subunit E1)
- SOX4 (SRY-box transcription factor 4)

Identifier: DOID:1925
Synonyms: Coffin Siris/intellectual disability; CSS; dwarfism-onychodysplasia; fifth digit syndrome; short stature-onychodysplasia
Parent terms: is a autosomal dominant intellectual developmental disorder; is a syndrome; is a hypertrichosis; is a Facies; is a Congenital Hand Deformities; is a Micrognathism; is a Multiple Abnormalities
Child terms with annotated genes: Coffin-Siris syndrome 1 (2); Coffin-Siris syndrome 2 (2); Coffin-Siris syndrome 3 (1); Coffin-Siris syndrome 4 (1); Coffin-Siris syndrome 9 (1); Coffin-Siris syndrome 6 (1); Coffin-Siris syndrome 8 (1); Coffin-Siris syndrome 5 (1); Coffin-Siris syndrome 7 (1); Coffin-Siris syndrome 12 (1); Coffin-Siris syndrome 10 (1); Coffin-Siris syndrome 11 (1)
